NUGC-4
Homo sapiens, Harmonizome dataset Sanger Dependency Map Cancer Cell Line Proteomics

cell line derived from Gastric Carcinoma Metastasis (Cell Model Passports, SIDM00570)

Link: https://cellmodelpassports.sanger.ac.uk/passports/SIDM00570
Set type: cell line
Association: gene-cell line associations by differential expression of genes across cell lines
Measurement: protein expression by mass spectrometry

Higher abundance (99):
AKR1C3, MSTO1, NUF2, LGALS8, CIB1, GMDS, NT5C, MVP, CRIP1, THUMPD1, NT5C3A, ASL, GPX2, BAZ1A, HNMT, MPI, SLC12A2, CHDH, CRYZ, VCP, MYO1D, ACBD5, SFN, STX3, DDI2,
CMPK1, CCDC51, PARP4, NUDT4, SLC4A2, TM9SF3, EPS8, G6PD, MAP7D3, ACADS, GTF2E2, SEPHS2, C1orf116, ANXA4, PLS1, NKIRAS2, ALDH3B1, AIF1L, MRPL20, KATNAL2, TSPAN3, RWDD1, SYNE2, GCLC, AKT2,
DECR2, CAPN5, PYGB, SRCAP, TST, BKGD, PCYT2, ADAP1, PEX1, CTSC, SEC16A, FNDC3A, TM9SF2, KIF23, LMOD1, TKFC, SLC1A1, GSKIP, TAX1BP1, PDCD6IP, PNPO, SDSL, CLTA, TOLLIP, SQSTM1,
RABGAP1L, MYH14, GSR, TMT1B, HNRNPH2, BRD7, KRT2, ACSM3, QRICH1, CCDC90B, DERA, CES2, ACACA, FUOM, GPD1, CA2, OSBP, PTER, TRAPPC4, SHROOM3, YTHDC1, TJP2, ECSIT, PTGR1

Lower abundance (99):
- AAAS (aladin WD repeat nucleoporin)
- ABHD16A (abhydrolase domain containing 16A, phospholipase)
- ACAT1 (acetyl-CoA acetyltransferase 1)
- AKAP17A (A-kinase anchoring protein 17A)
- AKAP8L (A-kinase anchoring protein 8 like)
- AKAP9 (A-kinase anchoring protein 9)
- ARMCX2 (armadillo repeat containing X-linked 2)
- ASNS (asparagine synthetase (glutamine-hydrolyzing))
- ATP2B4 (ATPase plasma membrane Ca2+ transporting 4)
- BAG4 (BAG cochaperone 4)
- BANF1 (barrier to autointegration nuclear assembly factor 1)
- BARHL1 (BarH like homeobox 1)
- C1D (C1D nuclear receptor corepressor)
- CDS1 (CDP-diacylglycerol synthase 1)
- CELSR1 (cadherin EGF LAG seven-pass G-type receptor 1)
- CFAP20 (cilia and flagella associated protein 20)
- CHCHD6 (coiled-coil-helix-coiled-coil-helix domain containing 6)
- COPD2
- CRACR2B (calcium release activated channel regulator 2B)
- DCTN6 (dynactin subunit 6)
- DDX24 (DEAD-box helicase 24)
- DIAPH3 (diaphanous related formin 3)
- DLAT (dihydrolipoamide S-acetyltransferase)
- DPYD (dihydropyrimidine dehydrogenase)
- DSN1 (DSN1 component of MIS12 kinetochore complex)
- EIF2D (eukaryotic translation initiation factor 2D)
- EREG (epiregulin)
- EXOSC3 (exosome component 3)
- EZH2 (enhancer of zeste 2 polycomb repressive complex 2 subunit)
- FBXO22 (F-box protein 22)
- FCF1 (FCF1 rRNA-processing protein)
- FGB (fibrinogen beta chain)
- FKRP (fukutin related protein)
- GINS3 (GINS complex subunit 3)
- GNB1 (G protein subunit beta 1)
- GNB3 (G protein subunit beta 3)
- GNL2 (G protein nucleolar 2)
- GRHL2 (grainyhead like transcription factor 2)
- HCCS (holocytochrome c synthase)
- HNRNPH1 (heterogeneous nuclear ribonucleoprotein H1)
- HSPB1 (heat shock protein family B (small) member 1)
- IFI16 (interferon gamma inducible protein 16)
- ITIH2 (inter-alpha-trypsin inhibitor heavy chain 2)
- LAS1L (LAS1 like ribosome biogenesis factor)
- LOC100129924
- LRWD1 (leucine rich repeats and WD repeat domain containing 1)
- LYAR (Ly1 antibody reactive)
- MAP3K7 (mitogen-activated protein kinase kinase kinase 7)
- MDC1 (mediator of DNA damage checkpoint 1)
- MED1 (mediator complex subunit 1)
- MED22 (mediator complex subunit 22)
- MTHFD1L (methylenetetrahydrofolate dehydrogenase (NADP+ dependent) 1 like)
- NCAPH (non-SMC condensin I complex subunit H)
- NCBP1 (nuclear cap binding protein subunit 1)
- NDUFAF3 (NADH:ubiquinone oxidoreductase complex assembly factor 3)
- NDUFAF4 (NADH:ubiquinone oxidoreductase complex assembly factor 4)
- NPTX1 (neuronal pentraxin 1)
- NSMCE2 (NSE2 SUMO ligase component of SMC5/6 complex)
- PBRM1 (polybromo 1)
- PCF11 (PCF11 cleavage and polyadenylation factor subunit)
- PCIF1 (phosphorylated CTD interacting factor 1)
- PDHA1 (pyruvate dehydrogenase E1 subunit alpha 1)
- PDHB (pyruvate dehydrogenase E1 subunit beta)
- PDPR (pyruvate dehydrogenase phosphatase regulatory subunit)
- PET100 (PET100 cytochrome c oxidase chaperone)
- PHF23 (PHD finger protein 23)
- PINX1 (PIN2 (TERF1) interacting telomerase inhibitor 1)
- PNO1 (partner of NOB1 homolog)
- POLA2 (DNA polymerase alpha 2, accessory subunit)
- PPT1 (palmitoyl-protein thioesterase 1)
- PRPF38A (pre-mRNA processing factor 38A)
- QKI (QKI, KH domain containing RNA binding)
- RBM26 (RNA binding motif protein 26)
- RBM5 (RNA binding motif protein 5)
- REEP4 (receptor accessory protein 4)
- RFC5 (replication factor C subunit 5)
- RNF220 (ring finger protein 220)
- RRP1B (ribosomal RNA processing 1B)
- SCAF1 (SR-related CTD associated factor 1)
- SEC63 (SEC63 protein translocation regulator)
- SLC7A5 (solute carrier family 7 member 5)
- SMC2 (structural maintenance of chromosomes 2)
- SNRNP40 (small nuclear ribonucleoprotein U5 subunit 40)
- STAU2 (staufen double-stranded RNA binding protein 2)
- STIM1 (stromal interaction molecule 1)
- STRBP (spermatid perinuclear RNA binding protein)
- SUPT4H1 (SPT4 homolog, DSIF elongation factor subunit)
- TAF10 (TATA-box binding protein associated factor 10)
- THOC1 (THO complex subunit 1)
- TMEM214 (transmembrane protein 214)
- TOP1 (DNA topoisomerase I)
- TOP2A (DNA topoisomerase II alpha)
- TSC22D2 (TSC22 domain family member 2)
- UBFD1 (ubiquitin family domain containing 1)
- URB1 (URB1 ribosome biogenesis factor)
- USE1 (unconventional SNARE in the ER 1)
- WDR33 (WD repeat domain 33)
- WDR82 (WD repeat domain 82)
- ZNF384 (zinc finger protein 384)
